socioeconomic
Homo sapiens, Harmonizome dataset GeneRIF Biological Term Annotations

Set type: biological term
Association: gene-biological term associations from literature-supported statements describing functions of genes
Measurement: association by literature curation

Genes (14):
ABO, AVP, CRP, DNAAF4, DRD4, EDN1, FTO, HSD11B2, JUN, NFKB1, RHD, SLC6A4, TNFRSF1A, TP53
